amyotrophic lateral sclerosis type 13
Caenorhabditis elegans, Alliance of Genome Resources disease annotations

An amyotrophic lateral sclerosis where a mutation that has material basis in the ATXN2 gene on chromosome 12 contributes to suscepitbility.

Identifier: DOID:0060204
Synonyms: ALS13; amyotrophic lateral sclerosis 13
Parent terms: is a amyotrophic lateral sclerosis
Evidence codes: IEA electronic annotation

Associated genes (1):
- atx-2 (Ataxin-2 homolog;Sm domain-containing protein): implicated via orthology, IEA based on PBP1 (Sce)
